Organism: Homo sapiens
Source: miEAA, GO Annotations indirect mature

microRNAs (1):
- hsa-miR-26b-5p

microRNA set: negative regulation of vasculogenesis (GO:2001213)
